execution phase of apoptosis (GO:0097194)
Rattus norvegicus, miEAA, GO Annotations indirect mature

microRNAs (1):
- rno-miR-292-5p
